Organism: Homo sapiens
Source: Enrichr library Rummagene transcription factors
Set type: gene sets mined from supplementary tables of open-access papers
Resource: https://rummagene.com/

Genes (13):
ADRB3, CAV2, CCL2, CXCL5, CXCL6, FFAR1, HGF, INSIG1, LY6D, MYOG, NOS2, RARB, TNF

Gene set: PMC4652166-srep16795-s4.xls-PPARG-Unnamed 1 PPARG
Study: PMC4652166
